Organism: Homo sapiens
Source: Enrichr library CCLE Proteomics 2020
Set type: proteins with high abundance in a cell line or tissue by mass spectrometry
Resource: https://portals.broadinstitute.org/ccle

Genes (818):
CCDC186, XRCC1, SCRN3, ANKRD13B, PANK4, PDHB, EIF3I, CRKL, GCN1, IVD, BAD, NUDT16, CITED2, NFU1, SYN1, WNK2, CBFA2T2, CPLANE1, PTPN11, HERC1, TSLIG3B, CAMKK2, RTN1, TRIM14, PCNP,
CHKA, ACY1, SNX15, RNF7, TBCA, CIAO2A, ACSM3, ALDH5A1, RSAD2, LEF1, TMEM59, IER3IP1, EIF4E, CFL1, RPLP2, IDH2, OXSM, OVOL2, IFT74, SERPINI1, RIMS2, RAB28, ATG2A, RNF24, TDRD1,
SMS, CTNND2, ERG, HOMER2, CBR4, NFKBIE, LRSAM1, PCBD1, UBE2O, HDHD2, CDC25C, CHPT1, CPLX2, MTMR4, ATP2C1, C22orf39, ATL2, KIF5B, TMEM184A, CMPK1, GCFC2, RAD9A, CD180, RWDD1, ZFP3,
SUMO3, RNF130, ZBTB45, TUBA4A, ATP5PO, ENTR1, SOCS2, DNAJC9, DSTN, KBTBD7, CFAP298, SCGN, MKRN2, HOXA13, ZBTB40, HDAC7, RNF19A, BACE1, NCKIPSD, DDAH1, PLAAT3, KIAA1143, PDCL3, UBE2G1, GOT1,
BLTP3B, OXSR1, PCBD2, DCN, PPP3R1, ARHGEF7, IDH1, STXBP5L, PLXNB3, TRMT112, KIF5C, PTMS, FAS, SAPCD2, GLB1L3, FOXP1, TIMM8B, PBLD, NME2, PAXX, AR, KPNB1, COX18, TAB2, PPP1R14B,
RAD23B, GAMT, SPR, ASRGL1, PUM2, SH3BGRL2, ITFG2, RWDD2B, NAE1, CLSTN1, ACP3, FAM219B, HMGN2, ARHGDIA, NDRG1, SLC46A1, YOD1, SEPTIN11, UNC13C, SYNRG, OTOA, C1orf52, HDAC4, PPP1R13B, MT-ATP8,
SLC4A8, KCNH1, ZZZ3, RPRD1A, HGF, PSMA2, RNF126, TARBP1, MAN1C1, FOXK2, ZNF428, RPS6KA4, ACACB, CGREF1, IMPA1, FBN3, UBA2, CYTH2, MGST2, TTLL12, LFNG, MINDY3, PLPP1, ARG2, CNTLN,
DCUN1D5, GGCT, ARK2N, ELOF1, PATZ1, PFDN4, TBC1D9, BACE2, URM1, LIN7A, NHEJ1, NSG2, REXO2, PLCB3, MOSPD1, NAA40, RAP1GAP, GSTCD, APPL1, MAPK10, ALKBH4, UAP1, ZHX3, PMS2CL, MPI,
DYNLL2, SAMD11, ECHDC3, ZBTB10, ACAD8, CAMK1, LONRF2, MRPL1, SHPK, APOD, CNOT2, SKI, EEF1A1, MACROD2, SRM, IMPDH2, CAPN7, EWSR1, GSS, RTF1, UNC119B, PRUNE2, MOCS3, SON, NGLY1,
SPON2, LIPG, PM20D2, PPP3CB, HOXB13, METTL16, SGSM3, ITM2A, MYO6, UBE2M, RGS10, CAB39L, NSUN7, RAB39B, FKBP2, WDR19, BCAT2, UBE2L3, TRAPPC12, MYH7, HIVEP3, PARG, ATXN3, CALCOCO2, DOP1B,
ZC3H6, MAPT, B4GALNT2, DCP1A, DYRK1A, MASP2, CYP2J2, TMUB1, RASEF, SH3GLB2, CALCOCO1, PCSK2, ANAPC4, RTN3, RAB39A, COPS6, FOXRED2, ZBTB2, FNBP1L, SUFU, SH3RF1, RFFL, ELAVL3, CLYBL, SMPDL3B,
QRICH1, GCAT, ATP23, ATP8A1, PARK7, SMOC2, PURG, NFKBIA, APLP2, CRTC1, PCMTD1, PCBP1, SERGEF, ARHGEF4, UBE2E1, PAFAH1B2, UBE2D2, PPP6R3, SET, DHRS11, UBE2K, MID1IP1, ELOVL7, CST3, MED11,
HMGCS1, RSRC2, FOXO3, KLHL21, CSDE1, OPLAH, APBB1, ATXN2, TPI1, HPF1, CFAP97, ARNT, CASD1, DIP2A, TFAM, PSMB6, ERI3, ACAT1, PEBP1, DCUN1D1, MAGI1, HNRNPDL, PRDX3, KBTBD8, SF1,
ZFAND6, SOWAHB, PLEKHA3, IFNAR1, SEZ6, ARFGEF3, COCH, TMBIM6, NCOA2, MAP3K5, TLE5, NKX3-1, SCRN2, RPS6KB2, HMBS, PMVK, FAM185A, RBM12, DHPS, NAPA, PDZRN3, PLEKHM2, NME1, CFD, LRRC47,
PRDX2, SMYD5, SMG6, ZNHIT2, MEMO1, PRSS56, STRN4, POLR2M, TBC1D12, PEX1, VWA1, GART, SAE1, MB, UBE2R2, NDUFS1, PTMA, IDH3B, IAH1, CANT1, ARSK, TMLHE, TXNDC16, AFTPH, DHFR2,
NADK, SHMT1, NIPSNAP2, CRK, PPM1B, MAPRE3, GDAP1, GSKIP, SNU13, ALKBH2, NFIB, NUTF2, GABARAPL1, NPRL2, FAM117B, USP5, SLC43A2, SLC25A16, THTPA, GPD1L, MTMR3, SYTL2, KANSL3, IFT57, LPL,
GK5, ARPIN, MYO9A, TDRKH, PCMTD2, SNX1, UBE2F, GPCPD1, MT1G, TUBA1B, SYP, PTEN, DGUOK, FAM234B, PPM1E, TC2N, SFXN2, AK1, ARVCF, ANXA7, GMPPB, TUBB4B, PPA1, KNSTRN, ASNSD1,
ZNF385B, ZBTB20, TMEM248, PRKRA, TPD52, CHGB, TAF10, TBCEL, DYNC1LI1, FOLH1, DENND1A, NUFIP2, KLC2, CELF4, MRPL49, HPGD, MAP2K6, ILRUN, COQ5, STX1A, SOX12, PEX6, DPYSL4, PLEKHB1, CRYZL1,
FAM3B, METTL2A, SLC15A1, AKAP9, BRAP, NAA10, TMPRSS2, CDK19, SOD1, KLC4, SCYL1, CBS, SC5D, PHYHIPL, RGS12, ANKRD13D, PDE4DIP, HSPA9, PPP3CA, AIDA, WASF3, TADA2B, SKP1, ZNF503, ANKRD52,
ZBTB39, FAM89B, TRIM36, NAAA, MANF, HPRT1, UAP1L1, SCOC, TNRC6C, PRDX5, DPP7, ECPAS, AFF1, BCKDHA, TLE3, RSAD1, ITPA, MLST8, GNG7, MANSC1, NAA20, OLA1, CLDN12, ANKRD46, USP9Y,
HECTD4, RAB20, SS18L1, RGS3, EIF2B3, FER1L5, NUCKS1, CKMT1A, BTF3L4, SEC24B, NUB1, PTGES3, MAP3K20, MARK2, PDCL, UBE2T, NDFIP1, SNRPA, SIRAL1, PAPSS1, ILKAP, TMEM192, SORD, DNAAF2, MINDY2,
GOSR1, TCAF1, MUM1, ANKRD17, CDC34, MPLKIP, INO80B, OTUB1, NOLC1, COPRS, DHRS7, NEK6, CAMKK1, PCLO, LGALSL, MVB12B, ARX, ACYP2, ACTR1B, CTBP1, INSM1, NEDD9, MRM1, RPS27A, KIF5A,
SYT7, CNDP2, FN3K, MDK, PRRT3, DESI1, TOM1L1, IRGQ, UCKL1, CHDH, CTPS2, MVK, UBE2NL, CRLF3, FRMD4A, PTGR2, CDK1, APLP1, SENP6, TRANK1, EFR3B, GPN3, HGH1, PEX12, FGFRL1,
ATP7B, PFKM, DUS1L, OSBPL2, DNAJA4, NAALADL2, LMTK2, MRPL33, LUC7L2, ACTR8, NSUN6, FILIP1, TUBB2A, ICA1, TTC27, GALT, ACTL6B, GPS2, COMT, TTL, SPATA13, KMT5B, IQSEC2, GPHN, UBE2E2,
FKBP4, ASB9, PCDHGB1, TOLLIP, DCXR, STEAP1, PITPNA, TRMT13, SRSF6, ADI1, NDRG3, SCUBE2, ANP32A, SMG9, UBN1, CGNL1, ACE, NAPB, EIPR1, PPA2, CIAO1, AAMDC, RDH16, PAFAH1B3, SCG3,
BLMH, PRXL2B, METTL26, GATD3, PACSIN1, SLX9, BANF1, LRRC40, MAP3K7, CTSF, EIF4H, STRN3, PHKA2, CHGA, SEMA6D, USP47, IRAK1, INTS6L, GSK3A, APEH, KDM3B, DTYMK, GGACT, CARS2, SI,
SLC4A10, SPINDOC, ENOPH1, B3GNT1, VSTM2L, MMAA, STIP1, PRPF39, STMN3, DCTD, SNX5, CRYL1, TIAM2, ANAPC16, AS3MT, TBCE, DGCR2, USP54, STRADA, C17orf75, USP38, MACIR, MYT1, TBX3, ARL3,
RNLS, RPAIN, ANKRD28, WDR41, SGSH, TMEM126B, FAIM, HDDC2, ZNF618, PRKAR2A, FASN, UBE2V2, C1orf210, UNG, KLHL11, DCLK3, YWHAE, PIAS2, ZMYND19, GPRIN2, RAB3A, SMPDL3A, PTPRN2, NAXD, PRKCH,
SMYD4, IQSEC1, KIF15, PPM1H, ACTL8, MAP2K4, BICD1, MDP1, PDCD6IP, CORO1B, TDP2, PAK3, IQGAP2, TM7SF2, NHLRC2, NT5C3B, DBP, CKB, RNF34, HSD17B8, TCEA3, SRC, HEBP2, PLCB4, RCAN1,
D2HGDH, COBLL1, RABL6, ATXN7L3, TRAPPC13, APBA2, RNFT2, CERS1, POLA2, CTDSPL, LYSMD2, CNKSR3, MOCS1, AP3B2, NFYB, HIC2, CRIPT, CDON, SYNGR2, COPS8, DCDC1, SBF2, GLOD4, CBR3, RILPL1,
GPSM2, PRKAR2B, CCS, CUEDC2, UBA3, PHF12, BKGD, PMEPA1, CSAD, TAB3, ARHGAP6, F8A1, FSD1L, GIT1, PTRHD1, MARCKSL1, EIF2B1, ST13, UBE2V1, SETD7, ELAVL2, EIF1AD, DCP1B, PCBP3, ALDH6A1,
TXN, UPF1, WDR45B, CA3, SEPTIN3, R3HDM2, POLI, TAF9, DENND11, NFIX, RPL36AL, POMP, COLEC12, TESK2, TRIM65, HEATR5B, CKS1B, PPIH, CARMIL2, ZDHHC21, MAP3K11, AARSD1, ACSS1, NBR1, STEAP2,
RNF13, PAK1, SEPHS1, C1orf116, COMTD1, TRIM32, METTL14, GPSM1, HEMK2, NISCH, RPA2, ACACA, KIF16B, PPCDC, CMTM4, SYT4, MYO3A, ADARB1

Set: VCAP PROSTATE TenPx21
